GO term: regulation of mitotic spindle organization
Species: Caenorhabditis elegans
Database: Gene Ontology annotations
Description: Any process that modulates the rate, frequency or extent of the assembly, arrangement of constituent parts, or disassembly of the microtubule spindle during a mitotic cell cycle.
Identifier: GO:0060236
Synonyms: regulation of mitotic spindle organisation
Parent terms: is a regulation of spindle organization
Regulates: regulates mitotic spindle organization
Child terms with annotated genes: regulation of mitotic spindle assembly (3)
Aspect: biological process
Evidence codes: IBA biological aspect of ancestor

Genes annotated directly (1):
- spat-1 (Protein aurora borealis): involved in, IBA

Further genes annotated to more specific terms (3):
- npp-21 (TPR_MLP1_2 domain-containing protein)
- ran-3 (Regulator of chromosome condensation)
- Y67D2.5 (N-acetyltransferase 9-like protein)
